Gene set: Middle East respiratory syndrome-related coronavirus nsp10 protein (gene: orf1ab)
Species: Homo sapiens
Database: Enrichr library Virus-Host PPI P-HIPSTer 2020
Set type: human proteins that interact, or are predicted to interact, with a virus or viral protein
Resource: http://phipster.org/

Genes (17):
- UBA52 (ubiquitin A-52 residue ribosomal protein fusion product 1)
- VARS1 (valyl-tRNA synthetase 1)
- YWHAE (tyrosine 3-monooxygenase/tryptophan 5-monooxygenase activation protein epsilon)
- GRB2 (growth factor receptor bound protein 2)
- YWHAQ (tyrosine 3-monooxygenase/tryptophan 5-monooxygenase activation protein theta)
- STAT1 (signal transducer and activator of transcription 1)
- YWHAH (tyrosine 3-monooxygenase/tryptophan 5-monooxygenase activation protein eta)
- APP (amyloid beta precursor protein)
- UBB (ubiquitin B)
- YWHAG (tyrosine 3-monooxygenase/tryptophan 5-monooxygenase activation protein gamma)
- ISG15 (ISG15 ubiquitin like modifier)
- YWHAB (tyrosine 3-monooxygenase/tryptophan 5-monooxygenase activation protein beta)
- SFN (stratifin)
- STAT3 (signal transducer and activator of transcription 3)
- ARHGEF4 (Rho guanine nucleotide exchange factor 4)
- YWHAZ (tyrosine 3-monooxygenase/tryptophan 5-monooxygenase activation protein zeta)
- SRC (SRC proto-oncogene, non-receptor tyrosine kinase)
